Transcription factor: ASH1L (ASH1 like histone lysine methyltransferase)
Species: Homo sapiens
Database: ChEA3, GTEx co-expression library
Content: the 300 genes whose expression follows the factor's most closely across GTEx samples

Co-expressed genes (300):
RPRD2 ICE1 USP34 SHPRH ATRX PUM1 TTC21B HERC2 BDP1 EPC2 KMT2A BRD3 RSF1 FBXO11 RALGAPA1 CAPN7 ZFYVE9 GPATCH8 SPEN TAF10 NCKAP1 NUP133 ZNF354C SERF2 ERC1
MED13L KAT6B KMT2C MTX3 COPE FTO CHD9 TOP2B ZNHIT1 GPR21 ZNF532 ZNF510 CASP8AP2 ERCC6L2 ANKRD13C MAP4K3 DIP2C KDM3B TOGARAM1 SMAD4 TSTD2 ZMYND11 RIF1 FOXN3 RBFOX2
LATS1 JMY ZNF197 GNPDA2 PURB HECTD2 WDR82 FRS2 SETD2 FOXJ3 BPTF LYPLA2 PHF2 RC3H2 ANKRD12 GPALPP1 CEP68 TAOK1 ZNF568 PGLS BRD10 SSBP2 CLASP1 SMG1 MPDU1
ZNF644 ARID1B FAN1 MBD5 NF1 DYNC1H1 DSTYK TRAPPC1 DOP1A MIGA1 NEMF TUBGCP4 TAF1 ARPC3 SF3B5 USP47 LAMTOR1 RAB3GAP1 CIB1 PRRC2B CPLANE1 PSMB10 ZFP37 CREBBP DYRK1A
NFIX UPF2 NCOR1 LAMTOR2 YLPM1 ZNF25 PRDM2 BOD1L1 POLD4 SMARCC2 KIDINS220 CHM PCDHGA9 MIB1 ARMC8 SETBP1 PPP4C FOXJ2 ABRACL DPP8 ZNF112 ZBTB8A ZC3H6 SIGIRR BICRAL
TNRC6C ZNF507 PPP1CA PIK3C3 FAM174C ZBTB41 ZNF134 CLIP1 NCOA6 PSENEN DNAJC24 WAC TMEM208 UBE3A ZNF461 ZNF420 ZFR STAG1 DIXDC1 BBS7 FAM20B YIF1B UBR1 CHD6 LMAN2
PCDHGB7 ZFP30 PHC3 CNPY3 ANKRD17 RALGAPA1P1 ATOX1 ZNF649 FAM168B USP24 HCG11 PCDHGA6 TAPBP MECP2 RALGAPB SPIRE1 CYB561D2 MYO9A RUNX1T1 HERC1 MEF2D RTF1 VPS13D SCAND1 ZKSCAN8
NBEA CCDC167 FER PIK3R1 ATP6V0B ZNF322 TOB2 BAZ1B RNF181 SMCO4 LIFR-AS1 ZBTB4 INO80 PPM1L GNG5 CAMSAP2 CLOCK TNKS ARPC4 BLTP1 PHIP EP300 GSTK1 BCL9 NR1D2
PRR5 STK16 RBSN MARF1 TTC33 ARSA PPIG METTL16 CBX7 STYXL1 ZNF566 PCDHGA5 PEX1 DMD RPAP2 DHX29 ZNF17 PBRM1 PURA LSM14A PSME2 UBE4A AFF4 PSMB8 PRELID1
TRAPPC11 SELENOH TERF1 KIF13A PCDHB18P SNX13 ZNF629 ZNF286B ARHGEF12 EFHD2 GPX1 DPM2 CSDE1 KLHDC1 AKT3 ZXDA HNRNPUL2 EFR3A ZNF791 CHCHD5 SP4 LSM4 CALCOCO1 CSK KMT2E
ARRDC1 SCAF8 CYBA NECAP2 SH3BGRL3 OXLD1 ZHX3 ZNF585A ZNF34 CARF TYMP PDS5B MIEN1 B4GALT7 USP45 MKLN1 PTCHD1 FZD7 BIRC6 ZFPM2 TRIM23 FAM133B PARD3B NOP10 NSD3
ZNF502 HIVEP2 ZNF501 SH3TC1 ARPC1B SKIC3 ORMDL2 TRAPPC5 STX10 PYGO1 TMEM219 TRIM14 TRIM33 PUM2 TAF3 AP2S1 ZDHHC12 FEM1B DAD1 SHISA5 SKI DDX6 RAB11FIP2 KLF9 SLC50A1
